Disease: diffuse midline glioma, H3 K27-altered
Species: Mus musculus
Database: Alliance of Genome Resources disease annotations
Description: A histone mutated tumor that is characterized by loss of histone H3 p.K28me3 (K27me3) methylation and located throughout the midline structures of the central nervous system. Methylation loss may be due to p.K28M (K27M) mutation in one of the histone H3 isoforms (H3.1, H3.2, or H3.3), overexpression of EZHIP, or mutation of the EGFR gene.
Identifier: DOID:0080684
Parent terms: is a high grade glioma
Evidence codes: IEA electronic annotation

Associated genes (4):
- Vgll3 (vestigial like family member 3): implicated via orthology, IEA based on vg (Dme)
- H3f3a (H3.3 histone A): implicated via orthology, IEA based on His3.3A (Dme)
- Vgll2 (vestigial like family member 2): implicated via orthology, IEA based on vg (Dme)
- H3f3b (H3.3 histone B): implicated via orthology, IEA based on His3.3A (Dme)
